microRNA set: LENG9
Species: Homo sapiens
Database: miEAA, NPInter mature

microRNAs (45):
- hsa-miR-100-3p
- hsa-miR-1205
- hsa-miR-1207-3p
- hsa-miR-1265
- hsa-miR-1269a
- hsa-miR-127-3p
- hsa-miR-185-3p
- hsa-miR-29a-3p
- hsa-miR-29b-2-5p
- hsa-miR-29c-3p
- hsa-miR-3123
- hsa-miR-3155a
- hsa-miR-3180-3p
- hsa-miR-378a-3p
- hsa-miR-378b
- hsa-miR-378c
- hsa-miR-378d
- hsa-miR-378e
- hsa-miR-378f
- hsa-miR-378h
- hsa-miR-378i
- hsa-miR-379-3p
- hsa-miR-411-3p
- hsa-miR-422a
- hsa-miR-4282
- hsa-miR-4290
- hsa-miR-4306
- hsa-miR-4311
- hsa-miR-432-3p
- hsa-miR-4326
- hsa-miR-450b-3p
- hsa-miR-484
- hsa-miR-488-3p
- hsa-miR-497-3p
- hsa-miR-516a-3p
- hsa-miR-516b-3p
- hsa-miR-518a-3p
- hsa-miR-527
- hsa-miR-539-5p
- hsa-miR-584-5p
- hsa-miR-635
- hsa-miR-671-3p
- hsa-miR-767-3p
- hsa-miR-888-3p
- hsa-miR-96-3p
